GO term: phosphatidylglycerol biosynthetic process
Species: Macaca mulatta
Database: Gene Ontology annotations
Description: The chemical reactions and pathways resulting in the formation of phosphatidylglycerols, any of a class of phospholipids in which the phosphatidyl group is esterified to the hydroxyl group of glycerol.
Identifier: GO:0006655
Synonyms: phosphatidylglycerol anabolism; phosphatidylglycerol biosynthesis; phosphatidylglycerol formation; phosphatidylglycerol synthesis
Parent terms: is a phosphatidylglycerol metabolic process; is a glycerophospholipid biosynthetic process
Child terms with annotated genes: cardiolipin biosynthetic process (3)
Aspect: biological process
Evidence codes: IEA electronic annotation

Genes annotated directly (2):
- GPAM (glycerol-3-phosphate acyltransferase, mitochondrial): involved in, IEA
- PGS1 (phosphatidylglycerophosphate synthase 1): involved in, IEA

Further genes annotated to more specific terms (2):
- PTPMT1 (protein tyrosine phosphatase mitochondrial 1)
- TAMM41 (TAM41 mitochondrial translocator assembly and maintenance homolog)
